MTHFR deficiency
Homo sapiens, Harmonizome dataset WikiPathways Pathways 2024

Link: https://www.wikipathways.org/pathways/WP4288.html
Set type: pathway
Association: protein-pathway associations from curated pathways
Measurement: association by literature curation

Genes (24):
ALDH7A1, ASMT, BHMT, CASP3, CASP9, CHDH, CHKA, CHPT1, COMT, CYCS, DNMT1, DNMT3A, DNMT3B, EHMT1, EHMT2, GRIN1, GRIN2A, GRIN2D, HNMT, MARS1, MTHFR, NDUFAF7, PCYT1A, PEMT
